Organism: Homo sapiens
Source: Enrichr library Rummagene signatures
Set type: gene sets mined from supplementary tables of open-access papers
Resource: https://rummagene.com/

Labelled down (657):
PDZRN4, DYNLT2B, ARHGAP11A, DUT, BEX2, PTTG3P, TRAF5, PLEKHH2, FAM181B, HOMER2, NPM3, IFITM3, PRC1, KIF26B, HLTF, ZNF521, ARHGEF6, ATP6V1G2, RAB11FIP1, CHST14, MAN2A2, PSAT1, GDPD5, PRKCD, DHRS11,
PDE7A, FAM221A, ATP1B2, TEAD4, GJA1, FMC1, RASA4B, SHF, CLSTN2, MYMK, CGNL1, OLFML3, DNAH8, NDRG2, KISS1, RASGRF2, TPX2, ACSS3, ALDOC, NUAK2, DHRS13, PDGFRB, FGFR2, PEX6, NPBWR1,
LLGL2, EGLN3, LZTS1, SLC24A1, LIG1, SGF29, TAFA5, FAHD2A, SKP2, NIPSNAP2, GTSE1, CHKA, SMC4, SENP1, HPCAL4, SERPINF1, CRB2, DHFR2, TOP1MT, TK1, PLD6, RASSF2, USP1, INAFM2, BMP3,
ABHD10, MYO7A, CHST1, FAM20C, SFRP1, METAP2, SBF2, ITIH3, KNSTRN, MBD3, TMC6, ASF1B, EHD4, BGN, CCDC141, TEF, SORL1, RORA, PHF7, ODF2, NIFK, RAB20, ASRGL1, EIF2B5, PAGR1,
CADM4, SERINC2, NOP53, UACA, COQ10A, CKS2, MCM7, SYT13, CXCL14, UBE2C, C2CD2L, CCDC24, EDNRB, GSTM4, CLEC2D, ZNF385A, MAN1A1, CASD1, BHLHE40, PAFAH1B3, BCL7A, ANGPTL7, GLCE, LHFPL6, TBX2,
PPARGC1B, DLGAP5, HIRIP3, CCDC57, SLC4A11, SIRT5, CFI, TMEM130, GOT1, DMKN, REPS2, RTKN, FGF10, ACBD7, TROAP, GSTZ1, HIRA, KHDRBS3, TMEM204, ALPL, ZNF770, GCHFR, KATNAL2, TNNT2, ARRB1,
TTC39B, MYO5C, DNALI1, FUZ, PDGFA, HMGN2, SLC27A5, PIP5K1B, TPRN, TMEM178A, IFT27, CPNE2, GGH, CA14, SLC43A3, MCM6, HOMER1, ADGRA3, PXMP2, SMC2, PPM1E, NEBL, APLN, DNAJB5, ITPKB,
GPD1L, CKS1B, KIF23, FNDC5, MTUS1, CDKN2C, CBX7, EPM2A, SPINT1, NDRG4, ZNF618, SPOCK2, EMX2, PDGFB, SLC25A27, CDKN1C, PATZ1, SALL2, COPG2, NATD1, NMNAT3, CDC6, SHMT1, FANCI, OGDHL,
BCL2L11, DNMT1, NEDD9, PNMA3, RASA4, FOXO1, ARHGDIB, ACER3, ANK1, SLC22A17, PTGDS, C1QL1, FNDC4, ENTREP1, HYAL1, RGL1, SORBS1, MPP1, GHR, PPP1R13B, ORC6, BUB1B, KLF3, SNED1, ADGRA2,
IFITM2, GLDC, XPO1, ANLN, HIPK1, MELK, KLHDC8A, F13A1, ALKBH7, STXBP5, NUCKS1, PARD6A, KIAA1549, CYTH3, STXBP2, ATAD2, SUSD2, PRR11, SLC16A12, FOCAD, SHPK, BCAM, PCNA, TGIF2, LSR,
BUB1, RFC5, NSMCE4A, SLC23A2, PSIP1, AURKB, GGT7, MLLT3, NCAM1, NRXN3, CEND1, WNK2, GMPR, GGA2, POLD1, AURKA, ARPIN, SOWAHA, APLP1, NDC1, ZNF362, AUTS2, AJAP1, CTDSPL, ATP11B,
PRIMPOL, CCDC28B, DGLUCY, TSKU, WSCD1, GCA, COLGALT2, SEPTIN4, AQP1, SCD, RARA, PLXDC2, FMC1-LUC7L2, MCM2, CDK1, EPHB1, NUSAP1, TRIM62, SLC25A1, DAAM2, LYSET, MYO19, POLD3, PCDH18, OSBPL3,
FBLN7, CENPU, SLC20A2, NREP, EPB41L1, TSN, SLC18B1, AFAP1L2, LRRCC1, AMT, ARID2, RSBN1L, IMMP1L, MRAP2, ENPP5, ENO2, SYNE2, GLT8D2, ACAD10, LRRN1, PCOLCE, PTTG1, CSRP2, DENND2A, CLDN11,
PRPSAP1, PLEKHG5, DHFR, CDKN1B, NEMP1, PLD1, DENND1B, MYLIP, GPSM1, SHCBP1, ANKRD9, CA2, DHTKD1, PTMA, EHHADH, PHYHD1, TUB, RAB17, RGS3, MYO1D, UBE2T, PPP2R3B, RAB11FIP2, SORD, RIC3,
TJP2, ENDOV, LMNB2, TULP3, PSRC1, KIF2C, FAHD2B, CDKN3, IGF1, CLN6, PODNL1, PHC1, TMEM223, PTTG2, STMN1, LUM, AKAP13, TIAM2, CKB, CD74, CCDC14, RIN2, WWC1, POGZ, KCNK1,
BMAL1, TYMS, ROM1, SREBF1, MECR, UNC93B1, KLHL29, N4BP2L1, OPN3, OSBP2, TMEM45B, KDR, TMEM88, NPNT, DAB2IP, ARHGEF26, PRKCZ, PDZD2, KAT6B, TMEM220, SCNN1A, FXN, SOBP, IL11RA, NR3C2,
RAB11FIP4, PPP1R3G, SPAG5, THBS4, FGF13, ATP1B1, PDZRN3, LYRM4, CCNB1IP1, SLC19A1, SLC35F3, NTN1, HYI, FEN1, ATP6V0E2, DONSON, CDCA7L, ITM2C, SLC29A1, THOC6, KCTD6, ACY1, PWWP2A, IGF2, GFAP,
MYO15B, ADCK2, LRIG3, HADH, PHF19, PPP1R3E, SAMD1, SLC8B1, KDELR3, PLEKHG1, TMPRSS3, TMEM64, FOXM1, NCAPD2, LSP1, ZNF710, EPHX2, SORT1, COL1A1, KAZN, CD302, APOD, FBL, PHTF2, TRIM59,
ZWINT, MYO18A, ECSIT, OLFML2A, ALDH7A1, PEMT, AXIN2, KRT19, KPNA2, NECAB1, HAAO, ACYP1, NASP, PPIP5K1, MAL, PLCG2, SNX30, ARVCF, CKAP2, LMNB1, HDAC9, FAM169A, MTSS1, IQSEC3, ECRG4,
TGFB2, HMGB2, PTPRU, COL6A3, PHGDH, ABCA7, MCM4, LHPP, CHRNA5, TDRP, ABLIM1, SEPTIN8, ZFYVE19, SLC26A4, CCDC8, CA3, DNAJC18, CDON, PPARA, TMPO, PHLDA1, TOP2A, CDC20, ARHGAP42, CCNB1,
SERINC5, HEG1, MREG, TARBP1, RAB38, PCLAF, TMOD1, MAD2L1, GPX3, ADRB2, LDLRAD3, ENO3, SERPINI1, ABI3BP, PBXIP1, FAM110C, PRMT6, ALX4, TMEM97, SH3BP4, TLCD2, LIPE, DTYMK, EFNA1, SOCS3,
BEX1, CDK2, OLFML1, PRPF38A, SERPINB9, GOLT1A, ORAI3, SLC46A1, MEX3D, GAS2L3, MED12L, POFUT4, TM7SF2, WDR54, PCCA, H2AZ2, TACC3, NR1D1, ZNF22, FADS1, SLC25A10, MAN1C1, TNNC1, RASL11A, ARL6IP6,
ISOC1, TNFRSF25, CHCHD10, TAC3, PLK1, PAN2, DNM1, CHSY3, CDCA3, KIFC1, IDH2, H2AX, SPRY4, MKI67, LRIG1, SLC25A25, BDH1, ARRB2, RGS9, CCNB2, HAGHL, CYP1A2, UNC13C, FGFR4, COL8A2,
PBK, COLEC12, ALDH1A2, FRY, GLIS2, FADS2, FUOM, RPL39L, RBP1, SPATA6, CXADR, LIX1, MSH2, THEM6, CAPN6, PELI1, RGS5, CHRNB1, RFC4, RBM38, MTHFD2, MAGI3, NCAPG2, JAZF1, BIRC5,
POU3F3, KIF20A, INSIG1, FGF11, APOE, CGN, LBR, RRM2, MCM3, RGS7BP, VLDLR, MGME1, NTAQ1, FOXRED2, ARNT2, MACROD1, RERG, PMS1, CENPF, ABHD14A, STARD4, GUSB, SGPL1, CDC42EP2, RAP1GAP,
TXNDC16, ZNF423, POLA2, CYP1A1, WNT8B, SVIP, KIF22, CPT1A, PTPRO, SCARA3, MIA, RACGAP1, RPP40, FRMD3, PSTPIP2, KCNK5, MCM5, ANK2, EDN3, CLEC11A, TMCC3, KCTD12, PER3, TRAPPC6A, TIPARP,
SV2A, TENM3, PHYH, CLDN10, TMTC4, TMEM100, NPHP4

Gene list: PMC7198491-41598 2020 64311 MOESM5 ESM.xlsx-M5 - P0 V P3 Down-target Id
Study: PMC7198491
